Organism: Homo sapiens
Source: Harmonizome dataset GO Cellular Component Annotations 2015
Set type: cellular component

Genes (43):
BCL3 C9orf72 CD34 CDC7 CDCA8 CEP131 CEP55 ESRRA ETS1 FAN1 IQCB1 JADE1 KICS2 KIF23 KLK6 KMT2E KRR1 LYRM1 NEK2 PCIF1 PCNT PPP1R13L PRKCI QSOX1 RAB11FIP3
RAB35 RBM44 RFXANK SIN3A SNRNP25 SP4 SRA1 SRP14 TDP2 TEX14 THAP11 THOC1 TIRAP TRIM45 TUT1 UNC119 XPA ZBTB18

Gene set: intercellular bridge
A direct connection between the cytoplasm of two cells that is formed following the completion of cleavage furrow ingression during cell division. They are usually present only briefly prior to completion of cytokinesis. However, in some cases, such as the bridges between germ cells during their development, they become stabilised. (Gene Ontology, GO_0045171)
Link: http://amigo.geneontology.org/amigo/term/GO:0045171
